# cell cycle progression in M phase: increased duration

Organism: Saccharomyces cerevisiae S288C
Source: Saccharomyces Genome Database phenotype annotations

Progression of cells through the M phase of the mitotic cell cycle, the phase in which mitosis occurs.

Genes whose perturbation gives this phenotype (1):
- HSF1 (stress-responsive transcription factor HSF1): conditional, classical genetics, permissive temperature (24°C) PMID:9296388
